Organism: Homo sapiens
Source: miEAA, miRTarBase mature

microRNAs (9):
- hsa-miR-497-3p
- hsa-miR-3978
- hsa-miR-4261
- hsa-miR-221-3p
- hsa-miR-222-3p
- hsa-miR-98-5p
- hsa-miR-181a-2-3p
- hsa-miR-320a-3p
- hsa-miR-610

microRNA set: COG5
